Organism: Homo sapiens
Source: MSigDB 2026.2.Hs, GO molecular function

Members (75):
TXN GSTO2 HBB NXN GPX4 GSTO1 SELENOF HBA1 GSTA1 GSR PRXL2A SELENOS GSTA2 MT3 GSTM2 TXNRD3 SRXN1 AMBP PARK7 SOD2 LPO LTC4S MPO PRDX1 UBIAD1
PTGS2 CLIC1 PRDX6 FABP1 TXNDC2 MGST3 MB GPX3 GPX6 CYGB GPX5 GSTP1 GSTT1 SOD3 PTGES CAT ALB PXDN HBA2 TXNRD2 APOM GPX7 SELENOT GSTM3 SESN2
DUOX2 SOD1 EPX PRDX4 PRDX3 TPO PTGS1 GPX2 MGST2 PXDNL GPX1 TXNRD1 TP53INP1 ALOX5AP APOE MGST1 GSTZ1 PRDX2 APOA4 PRDX5 GSTK1 CP GPX8 CLIC2 IPCEF1

Set: GOMF_ANTIOXIDANT_ACTIVITY
antioxidant activity
Exact source: GO:0016209
